Organism: Homo sapiens
Source: Probes & Drugs

Targets (53):
- ABL1 (ABL proto-oncogene 1, non-receptor tyrosine kinase): biochemical pActivity 6.3
- ABL2 (ABL proto-oncogene 2, non-receptor tyrosine kinase): biochemical pActivity 6.0
- ACAD10 (acyl-CoA dehydrogenase family member 10): biochemical pActivity 7.11
- AURKA (aurora kinase A): inhibitor; biochemical pActivity 9.0; cellular pActivity 7.5; drug target
- AURKB (aurora kinase B): biochemical pActivity 6.4; cellular pActivity 5.82
- BLK (BLK proto-oncogene, Src family tyrosine kinase): biochemical pActivity 7.4
- BRSK1 (BR serine/threonine kinase 1): biochemical pActivity 5.7
- BTK (Bruton tyrosine kinase): biochemical pActivity 6.2
- CDK8 (cyclin dependent kinase 8): biochemical pActivity 5.5
- CLK4 (CDC like kinase 4): biochemical pActivity 5.5
- CSNK2A1 (casein kinase 2 alpha 1): biochemical pActivity 5.7
- CSNK2A2 (casein kinase 2 alpha 2): biochemical pActivity 5.26
- DNAJA1 (DnaJ heat shock protein family (Hsp40) member A1): biochemical pActivity 6.02
- EGFR (epidermal growth factor receptor): biochemical pActivity 6.7
- EPHA2 (EPH receptor A2): biochemical pActivity 7.0
- EPHA4 (EPH receptor A4): biochemical pActivity 6.34
- EPHB4 (EPH receptor B4): biochemical pActivity 5.9
- ERBB2 (erb-b2 receptor tyrosine kinase 2): biochemical pActivity 5.9
- ERBB4 (erb-b2 receptor tyrosine kinase 4): biochemical pActivity 5.6
- FER (FER tyrosine kinase): biochemical pActivity 7.0
- FGFR1 (fibroblast growth factor receptor 1): biochemical pActivity 6.5
- FGFR3 (fibroblast growth factor receptor 3): biochemical pActivity 6.7
- FLT1 (fms related receptor tyrosine kinase 1): biochemical pActivity 6.1
- FRK (fyn related Src family tyrosine kinase): biochemical pActivity 7.0
- GABRA1 (gamma-aminobutyric acid type A receptor subunit alpha1): biochemical pActivity 6.31
- GNAI2 (G protein subunit alpha i2): biochemical pActivity 6.74
- GRK5 (G protein-coupled receptor kinase 5): biochemical pActivity 5.4
- HCK (HCK proto-oncogene, Src family tyrosine kinase): biochemical pActivity 4.8
- INCENP (inner centromere protein): biochemical pActivity 8.96
- KDR (kinase insert domain receptor): biochemical pActivity 6.5
- LCK (LCK proto-oncogene, Src family tyrosine kinase): biochemical pActivity 6.5
- LIMK1 (LIM domain kinase 1): biochemical pActivity 6.0
- LRRK2 (leucine rich repeat kinase 2): biochemical pActivity 6.1
- LTK (leukocyte receptor tyrosine kinase): biochemical pActivity 6.4
- MCM4 (minichromosome maintenance complex component 4): biochemical pActivity 6.2
- NDUFA13 (NADH:ubiquinone oxidoreductase subunit A13): biochemical pActivity 5.41
- NTRK1 (neurotrophic receptor tyrosine kinase 1): biochemical pActivity 5.8
- NTRK2 (neurotrophic receptor tyrosine kinase 2): biochemical pActivity 6.0
- NTRK3 (neurotrophic receptor tyrosine kinase 3): biochemical pActivity 6.4
- PDPK1 (3-phosphoinositide dependent protein kinase 1): biochemical pActivity 7.0
- PIM3 (Pim-3 proto-oncogene, serine/threonine kinase): biochemical pActivity 5.1
- PLK4 (polo like kinase 4): biochemical pActivity 6.66
- PRKACA (protein kinase cAMP-activated catalytic subunit alpha): biochemical pActivity 6.2
- PTK2 (protein tyrosine kinase 2): biochemical pActivity 6.36
- RAB10 (RAB10, member RAS oncogene family): biochemical pActivity 5.87
- RET (ret proto-oncogene): biochemical pActivity 6.4
- ROS1 (ROS proto-oncogene 1, receptor tyrosine kinase): biochemical pActivity 6.8
- RPS6KA3 (ribosomal protein S6 kinase A3): biochemical pActivity 6.1
- SLK (STE20 like kinase): biochemical pActivity 5.8
- SRC (SRC proto-oncogene, non-receptor tyrosine kinase): biochemical pActivity 6.5
- SRPK1 (SRSF protein kinase 1): biochemical pActivity 5.6
- TNK1 (tyrosine kinase non receptor 1): biochemical pActivity 5.9
- TNK2 (tyrosine kinase non receptor 2): biochemical pActivity 6.1

Compound: ALISERTIB
